Compound: DESMETHYLOLANZAPINE
Species: Homo sapiens
Database: Probes & Drugs

Targets (19):
- ADRA2C (adrenoceptor alpha 2C): biochemical pActivity 6.0
- CHRM5 (cholinergic receptor muscarinic 5): biochemical pActivity 6.48
- DRD1 (dopamine receptor D1): biochemical pActivity 6.69
- HTR2B (5-hydroxytryptamine receptor 2B): biochemical pActivity 7.64
- ADRA1D (adrenoceptor alpha 1D): biochemical pActivity 7.1
- HTR2C (5-hydroxytryptamine receptor 2C): biochemical pActivity 7.64
- CHRM1 (cholinergic receptor muscarinic 1): biochemical pActivity 6.48
- CHRM3 (cholinergic receptor muscarinic 3): biochemical pActivity 6.48
- ADRA2A (adrenoceptor alpha 2A): biochemical pActivity 6.0
- HTR2A (5-hydroxytryptamine receptor 2A): biochemical pActivity 7.64
- ADRA1B (adrenoceptor alpha 1B): biochemical pActivity 7.1
- KCNH2 (potassium voltage-gated channel subfamily H member 2): biochemical pActivity 4.88; cellular pActivity 4.85
- CHRM2 (cholinergic receptor muscarinic 2): biochemical pActivity 6.48
- CHRM4 (cholinergic receptor muscarinic 4): biochemical pActivity 6.48
- HRH1 (histamine receptor H1): biochemical pActivity 7.66
- DRD2 (dopamine receptor D2): biochemical pActivity 8.05
- ADRA2B (adrenoceptor alpha 2B): biochemical pActivity 6.0
- ADRA1A (adrenoceptor alpha 1A): biochemical pActivity 7.1
- DRD3 (dopamine receptor D3): biochemical pActivity 6.52
